Organism: Homo sapiens
Source: Harmonizome dataset CTD Gene-Disease Associations
Set type: disease
Association: gene-disease associations by manual literature curation
Measurement: association by literature curation

Genes (19):
CXCL8, TLR2, ACE, CD36, PGD, SLC22A8, IL1B, SLC22A6, ABCC4, ABCC2, IL10, ICAM1, ABCB11, CYP3A4, MMP13, B2M, CAT, TNF, ABCC3

Gene set: Staphylococcal Infections
Link: http://ctdbase.org/detail.go?type=disease&acc=MESH:D013203
